syndromic X-linked intellectual disability Hedera type
Homo sapiens, Rat Genome Database disease ontology annotations

A syndromic X-linked intellectual disability characterized by mild to moderate mental retardation and epilepsy that has material basis in mutation in the ATP6AP2 gene on chromosome Xp11.

Identifier: DOID:0060806
Synonyms: MRXE; MRXSH; syndromic X-linked intellectual developmental disorder, Hedera type; syndromic X-linked mental retardation, Hedera type; X-linked mental retardation with epilepsy
Parent terms: is a syndromic X-linked intellectual disability; is a epilepsy
Evidence codes: EXP inferred from experiment; IAGP association of genotype and phenotype; ISO sequence orthology

Genes annotated directly (2):
- ARX (aristaless related homeobox): IAGP PMID:12177367; ISO PMID:19605412
- ATP6AP2 (ATPase H+ transporting accessory protein 2): EXP from CTD; IAGP from ClinVar; IAGP from OMIM; 5 more
